Organism: Rattus norvegicus
Source: miEAA, GO Annotations indirect mature

microRNAs (3):
- rno-miR-34a-5p
- rno-miR-34a-3p
- rno-miR-141-3p

microRNA set: inflammatory response to antigenic stimulus (GO:0002437)
